Gene list: Ullrich Congenital Muscular Dystrophy
Species: Homo sapiens
Database: Harmonizome dataset DisGeNET Gene-Disease Associations
Description: OMIM mapping confirmed by DO. [SN]. (Human Disease Ontology, DOID_0050558)
Link: https://www.disgenet.org/browser/0/1/0/C4225314
Set type: disease
Association: gene-disease associations curated from genetic association studies
Measurement: genetic association by data aggregation from genome-wide association and other genetic association studies

Genes (17):
BGN, COL12A1, COL6A1, COL6A2, COL6A3, COL6A5, CSPG4, DMD, FN1, GPX4, LAMA2, SEMA6A, SMCP, SMG1, TNC, UPF1, VWF
